Organism: Macaca mulatta
Source: Gene Ontology annotations
Aspect: biological process
Evidence codes: IEA electronic annotation

Genes annotated directly (3):
- CTNNB1 (catenin beta 1): involved in, IEA
- PXYLP1 (2-phosphoxylose phosphatase 1): involved in, IEA
- TCF7L2 (transcription factor 7 like 2): involved in, IEA

GO term: positive regulation of heparan sulfate proteoglycan biosynthetic process
Any process that increases the rate, frequency or extent of heparan sulfate proteoglycan biosynthesis. Heparan sulfate proteoglycan biosynthetic processes are the chemical reactions and pathways resulting in the formation of the heparan sulfate proteoglycan, which consists of a core protein linked to a heparan sulfate glycosaminoglycan. The heparan sulfate chain is composed of the repeating disaccharide unit beta-(1,4)-N-acetyl-D-glucosamine-alpha-(1,4)-hexuronic acid.
Identifier: GO:0010909
Parent terms: is a regulation of heparan sulfate proteoglycan biosynthetic process; is a positive regulation of proteoglycan biosynthetic process; is a positive regulation of protein O-linked glycosylation
Regulates: positively regulates heparan sulfate proteoglycan biosynthetic process
